Brain SF-295 BTO:0004213 P003360
Homo sapiens, Enrichr library ProteomicsDB 2020

Set type: proteins with high abundance in a cell line or tissue by mass spectrometry
Resource: https://www.proteomicsdb.org/

Genes (470):
TIMP2 RHOT1 ERGIC1 YWHAG UCHL1 TMX3 MPDU1 GOSR2 SCP2 TBCD ATRN RAB23 DPY19L1 SEC61B TOR1A TOMM20 ACADVL TXNL1 DPYSL3 PCBD2 AKR1B1 PCNA ZFPL1 ETHE1 UBE2S
TGS1 CDH2 LARP6 LMAN2 RPS6KA4 CAPZA2 BCOR MANBAL ACSL3 TMEM38B STRA6 CD109 FKBP7 AAAS MYOF OCIAD1 RAB10 PPIC CCDC134 MAP1B ARMC10 UBE2J2 RETSAT RDX ITGA3
SND1 P3H4 CKAP4 ERAP2 DCXR SNTB2 GLG1 FNDC3B BCL2L12 MDH2 CTSB ODF2 SLC38A2 PDAP1 TRIOBP EPC1 TALDO1 SFXN3 EPDR1 ATP7A TGFBI RENBP SQSTM1 RGL2 APOH
FAM177A1 SYPL1 CYB5R1 TNRC18 REEP3 CYCS CERS2 USP33 TTC21B GNB2 P4HA2 SLC35A1 NOMO2 GBA1 TSPAN13 CNPY4 NFU1 RANBP6 SNX14 SEC61G RDH11 EDIL3 RPN1 TGFBR2 FUBP3
HYOU1 EIF4H TPCN1 ATP6AP2 ATP5F1A IL6ST GALNT2 HIBADH AHDC1 CALD1 IARS2 EGFR HEXB FKBP9 LNPEP CASZ1 VMA21 TANC1 GNS ABCA13 UFD1 SSBP1 SDHD BAHD1 SBDS
ACO2 GGCX MAPRE3 SGTA THUMPD2 MANSC4 NAA25 MOSPD2 LRRC59 PTGFRN EDEM3 PSME3 GNAI2 LMTK2 PRDX4 U2AF1 MPZL1 CTSL NPC1 NDUFB9 IGFBP5 MAN2C1 GSTK1 ATP6AP1 TPM4
ZBTB2 PPP1CB B2M IDH3A STARD13 CPD YWHAQ ADAT1 CANX EMC3 SREBF2 MPC1 CBR3 SIL1 CLPX RALB HDLBP CDKN2C SEC13 CCDC47 FYCO1 MARCHF5 RAB5A CTDNEP1 TOR1AIP2
ACSL4 CTSD VDAC1 STX10 CLSTN1 DLD ITGB8 KRTCAP2 COX5A USP40 SS18L2 AKT1S1 APOL2 PIGT FBXO11 PGRMC1 CHP1 CGREF1 CDCP1 TMT1B AXL CBR1 ITGA1 NQO1 CLPTM1
ESYT1 C9orf43 KDM5A FDX1 STX4 HIGD1A MSH5 TMEM214 RAB5C PEX16 RASA1 ECE1 PDGFRB GGH SUMO2 SFXN1 TM4SF1 DNLZ SYNJ2 SSR1 CNEP1R1 MMP14 LGALS1 LSM5 CLTC
CD44 TIMM50 UBE3C YIPF5 CNTNAP1 BUB3 KCTD5 SLC7A11 NDUFAF5 DNAJC15 NPC1L1 RHOC PYCR1 DEPDC7 CYB5R3 PDLIM4 TTN LMAN2L ABHD10 PPIB PXDN PLP2 HSD17B10 ATP13A1 GALNT10
COL6A2 SRI ATF2 MANSC1 MGAT4B ZYX RABL3 RAB14 LMAN1 ITGB1 CNRIP1 CSPP1 HSPA13 HIP1 NUBP1 GOLGA2 TMED4 OCIAD2 FCER1G GLS ZDHHC17 EVI5 ANKFY1 SF3A3 COX6C
ACLY YWHAE MAN2A1 TMX1 SENP6 ELOVL1 PRKCSH RAB32 NRP1 EIF3I PEX13 TMED9 ETFA TRMT5 KDM6A NCLN MAVS LRPPRC DECR2 UTS2 P4HTM SEC22B POP1 KDSR LMF2
DCAKD CDK5RAP3 ABCC1 EMP3 UBE4A FNDC3A ALKBH7 REST SUCLG1 ELMOD2 PPP1CA ERCC1 COL5A1 PGRMC2 DCBLD2 NAPA LAMP2 STX12 MYO1C GLCE UBE2G2 ITGAV GRPEL1 RTN3 SLC25A6
SCAMP3 PCYOX1L CD68 CPNE8 ERC1 EEA1 TBX3 RAB12 NDEL1 TOMM22 SNX16 LYRM2 SIGMAR1 TRERF1 LASP1 RAB21 PLXNA2 SMAD3 TRAP1 TNFRSF12A FAAP100 KIF4A TMED1 SARNP MPV17L2
SPRYD7 GLIPR1 LATS1 BARD1 IRAK4 TBC1D8B ITM2B SLC25A32 FAM3C ANXA5 EIF5 RALA COL6A1 SCPEP1 NOMO1 WASL RAB2A BTN3A3 CHMP6 CD151 SIK2 MAPK15 FKBP14 PTK7 BASP1
LYST GTF2IRD1 ADH6 BOLA3 ATP5MG POR TOR1B SLC25A3 PHF12 GALNT5 KPNA4 CBFA2T2 PPT1 PHF21A CD320 VDAC2 GOSR1 MRC2 COL6A3 GPS2 POLI TMUB2 SLC25A11 SV2A TMED7
DHRSX SELENOK MXRA7 ARL6IP1 CISD3 KTN1 COLGALT1 SLC25A22 TACO1 GNB1 BRMS1L NUP155 TMEM123 DAD1 LIN7C ETFB ADPGK ELOVL5 TMEM33 TNRC6C SLC16A2 POLDIP2 LAMB1 EMC1 ANXA2
DOP1B AGPS AKR1D1 ARHGDIA RAB7A EXOC7 TTC17 NME6 CALR PGM5 GPX8 YIF1B CROT PDIA4 GALNT7 NUDT21 PROCR DDRGK1 IER3IP1 PVR HERC4 P4HB CMC1 SLC35A2 NRP2
TXNDC15 ARHGAP39 KDELR3 UGGT2 VDAC3 RRAS ITGA5 LAMA3 ITGA2 PITRM1 HSPA9 SRPRB EML1 NOL3 ATP2B3 ECI1 SLC4A7 NEO1 AKR1B10 PCYOX1
